Phenotype: Flared iliac wing
Species: Homo sapiens
Database: Human Phenotype Ontology gene annotations
Description: Widening of the ilium ala, that is of the wing of the ilium, combined with external rotation, leading to a flared appearance of the iliac wing.
Identifier: HP:0002869
Synonyms: Flared iliac wings
Parent terms: is a Abnormal iliac wing morphology

Genes with this phenotype in their diseases (21):
- GNPTG (N-acetylglucosamine-1-phosphate transferase subunit gamma): GNPTG-mucolipidosis (OMIM:252605)
- GNPTAB (N-acetylglucosamine-1-phosphate transferase subunits alpha and beta): mucolipidosis type II (OMIM:252500)
- DDR2 (discoidin domain receptor tyrosine kinase 2): spondyloepimetaphyseal dysplasia-short limb-abnormal calcification syndrome (OMIM:271665)
- RAB23 (RAB23, member RAS oncogene family): RAB23-related Carpenter syndrome (OMIM:201000)
- ARSB (arylsulfatase B): mucopolysaccharidosis type 6 (OMIM:253200)
- VPS33A (VPS33A core subunit of CORVET and HOPS complexes): mucopolysaccharidosis-plus syndrome (OMIM:617303)
- EP300 (EP300 lysine acetyltransferase): Rubinstein-Taybi syndrome due to CREBBP mutations (OMIM:180849)
- MMP13 (matrix metallopeptidase 13): spondyloepimetaphyseal dysplasia, Missouri type (OMIM:602111)
- GPC3 (glypican 3): Simpson-Golabi-Behmel syndrome type 1 (OMIM:312870)
- TRIP11 (thyroid hormone receptor interactor 11): Odontochondrodysplasia 1 (OMIM:184260)
- B3GALT6 (beta-1,3-galactosyltransferase 6): spondyloepimetaphyseal dysplasia with joint laxity, type 1, with or without fractures (OMIM:271640)
- CREBBP (CREB binding lysine acetyltransferase): Rubinstein-Taybi syndrome due to CREBBP mutations (OMIM:180849)
- BGN (biglycan): X-linked spondyloepimetaphyseal dysplasia (OMIM:300106)
- GPX4 (glutathione peroxidase 4): spondylometaphyseal dysplasia, Sedaghatian type (OMIM:250220)
- TRPV4 (transient receptor potential cation channel subfamily V member 4): spondylometaphyseal dysplasia, Kozlowski type (OMIM:184252, 5/6); Spondylometaphyseal dysplasia, Kozlowski type (ORPHA:93314, frequent); metatropic dysplasia (OMIM:156530, 23/24)
- AIFM1 (apoptosis inducing factor mitochondria associated 1): spondyloepimetaphyseal dysplasia, Bieganski type (OMIM:300232)
- PHEX (phosphate regulating endopeptidase X-linked): X-linked hypophosphatemia (ORPHA:89936, occasional)
- FLNA (filamin A): Otopalatodigital syndrome type 2 (ORPHA:90652, frequent)
- IHH (Indian hedgehog signaling molecule): Acrocapitofemoral dysplasia (ORPHA:63446, frequent); acrocapitofemoral dysplasia (OMIM:607778)
- GLB1 (galactosidase beta 1): GM1 gangliosidosis type 3 (OMIM:230650); GM1 gangliosidosis type 1 (ORPHA:79255, occasional)
- IDUA (alpha-L-iduronidase): Hurler syndrome (OMIM:607014)
